# cetuximab

Organism: Homo sapiens
Source: Harmonizome dataset GeneRIF Biological Term Annotations
Set type: biological term
Association: gene-biological term associations from literature-supported statements describing functions of genes
Measurement: association by literature curation

Genes (34):
ABCB1, BECN1, BRAF, CDKN2A, EGF, EGFR, ERBB2, ERCC1, EREG, FAS, FCGR2A, FCGR3A, HIF1A, HLA-E, HRAS, IGF1R, KIT, KRAS, LYN, MET, NFKB1, NRAS, PIK3CA, PTEN, PTGS2,
RAB11A, SPHK1, SRC, STAT3, TGFA, TKTL1, TLR8, VEGFA, YES1
